# HP_INABILITY_TO_WALK_BY_CHILDHOOD_ADOLESCENCE

Organism: Homo sapiens
Source: MSigDB 2026.2.Hs, Human Phenotype Ontology

Inability to walk by childhood/adolescence

Members (10):
- TRPM3 (transient receptor potential cation channel subfamily M member 3)
- INPP4A (inositol polyphosphate-4-phosphatase type I A)
- MFN2 (mitofusin 2)
- MED16 (mediator complex subunit 16)
- LGI1 (leucine rich glioma inactivated 1)
- SLC6A17 (solute carrier family 6 member 17)
- GDAP1 (ganglioside induced differentiation associated protein 1)
- BORCS8 (BLOC-1 related complex subunit 8)
- UNC13A (unc-13 homolog A)
- KCNT1 (potassium sodium-activated channel subfamily T member 1)

Exact source: HP:0006915
